microvascular endothelial cell
Homo sapiens, Harmonizome dataset TISSUES Text-mining Tissue Protein Expression Evidence Scores

Set type: tissue
Association: protein-tissue associations from automated text-mining of biomedical literature
Measurement: association by text-mining

Genes (704):
ATR, ICAM1, VEGFA, VCAM1, CDH5, SELE, CLDN5, TNF, FGF2, VWF, OCLN, NOS3, TJP1, HBA1, HBA2, KDR, AKT1, ANGPT1, SCARB2, CD36, FLT1, SCARB1, FN1, THBS1, CXCL8,
IL1B, ANGPT2, CCL2, EDN1, ALB, MMP2, COL18A1, ESAM, CAV1, F8, PLAU, MMP9, RAC3, RAC1, SRC, IL1A, THBD, CASP3, HIF1A, TGFB1, PLG, KNG1, VEGFC, TIMP1, DECR1,
FGF1, CXCL12, IL6, CADM1, ST8SIA2, PLAT, SERPINE1, SELP, CXCL10, CXCR2, SEBOX, TIMP2, ITGA4, CD34, STX2, PF4V1, BMPR2, F2R, CD44, FLT4, HMOX1, F3, PTGS2, SOD2, MMP1,
JUN, CXCL1, BEND3, THBS2, PDGFB, NOX4, CCL5, STAT3, MCAM, ANXA5, STX1A, ESM1, PXN, CSF2, TVP23B, CXCR1, MYLK, PROX1, CXCR3, NOS2, SELL, TIE1, CXCL5, PGF, FKBPL,
CAT, HRG, TLR4, EGR1, JAK2, AGER, MAPK14, CALCRL, ICAM2, PF4, STAT1, FGFR1, LYVE1, SOCS1, ABCB1, EPHA2, MAPK3, CCR10, MAEA, FZD4, PDPN, CYBB, CX3CL1, SLC2A1, TFPI,
EFNB2, ACE, PTPN11, MMP14, CCL13, ANG, KRT83, CASP8, BEND5, MSN, ITGAL, ITGB1BP1, INS, CYBA, ETS1, MBTPS1, NDP, TJP2, ADGRB1, CCN2, BAX, S100A9, PTPRD, VEGFB, HGF,
PTPN12, PLEC, ENG, ITGB2, JAM3, MMP12, ITGAM, GPIHBP1, CD40LG, CAV2, CXCL11, AAMP, GJA1, SENP8, CALR, PSMC6, MTOR, IL17RC, ADAMTS1, EFNB1, S100A8, MYD88, NKX2-3, CXCL9, CD40,
AKAP12, IRF1, CD4, PRDX6, PPFIBP1, CXCL6, C5AR1, GJA5, XDH, ITGAV, ARL5B, HBEGF, TNFRSF1A, IGF1, SDC4, FGL2, RAPGEF5, CDC42, PLA2G1B, TAC1, CASP9, ADAMTS13, MAPK7, CHRNA4, ARHGEF5,
ACVRL1, RAPGEF1, EFNA1, CLN5, ITGB3, CCR5, CD58, SMAD2, DLL4, METAP1, PTK2, EDNRA, SDC2, TIMP3, EFNA2, ALCAM, NRP1, HBP1, ANXA2, VCL, MAPK1, SLC29A2, TNFRSF1B, SLC35F2, HMGB1,
BTNL9, CCL21, GHRL, LDLR, TRPC4, PCDH8, PTPA, LOX, ITGB5, BIRC5, TGFBR1, EPHB4, ADM, OLR1, C1QTNF6, SRPX, ITGA9, PTGER4, GATA2, BMP10, TAT, MPO, FOXO1, PPARG, HEY1,
EDNRB, DNM2, SKIC2, SPHK1, BCL2L1, SLC25A16, EGFR, TSR2, USP18, PTGES, DNAH8, GRK1, JUP, CD300LG, CCL27, GBP5, KLF2, DPP4, GDF2, RAC2, NFKBIA, FGFR2, HLA-B, CACNA1G, CLDN1,
ADCY2, RELA, CDH2, VASP, C1QBP, CTSA, CLDN7, SERPINF1, DUSP4, ANGPTL4, GPX1, ID1, B3GALNT1, TXN, A4GALT, TF, MFAP2, DLX4, CCND1, KITLG, CXCL16, PARP1, TSC22D1, GLB1, CCL3,
FABP4, BDNF, IL4, HEY2, ECE1, TNFSF10, CRK, ITGA2, PDGFC, THY1, RAP1A, EFNA3, ACE2, ALPG, ALPL, CCR3, ALPP, NPPA, EGFL7, GJA4, SLCO2A1, ADGRA2, HRH1, NGF, ESR1,
OSM, CTSB, CARD17P, ATP6AP2, GUCY2C, HAS1, PDE4D, MET, NPR1, PDE4A, TRPC1, FGF17, TNFRSF11B, SLC29A1, TRPV4, ACTB, DNTT, AQP1, STAB1, TERT, PLEKHM3, ITGB8, RBM23, FYN, AKAP11,
TGFB2, MSR1, ACTG1, ADORA2B, ATF2, AMOTL1, MAP1LC3A, PCDH12, NUCKS1, METAP2, APOA1, CCN5, MDK, NOTCH1, LGALS3, GYPC, GPR4, TIRAP, CCL20, METRN, EHD3, PPARA, CCL11, ERAP2, EGLN2,
MMP19, TACC2, TMOD3, ABCA10, ABCA6, RPSA, F11R, TMEM207, CLDN12, ABCA8, ENKUR, ABCG2, ABCC1, HSP90B1, IMP3, SLC15A3, MRPS7, SECTM1, TFRC, CTTN, SLC15A4, ABCC4, ABCA2, TOX2, ABCA5,
DYRK3, SLC38A1, PLB1, CLDN3, MYLK3, RTKN, PKIA, PIN4, ARPC2, NOX1, GPS2, APOBEC3A, AIFM1, ARHGEF2, MAP3K10, MYL11, NR1I3, BDKRB1, B3GALT4, ABCA3, CLPB, PTK2B, MARVELD2, NOX3, NINJ1,
APOBEC3B, NSL1, SLC22A4, C1QB, MYL12B, EZR, PDE2A, CPM, EEA1, AQP4, FERMT1, PRKCA, ABCC3, TOMM40, LAMA4, PAK1, SLC4A4, CNR2, BDKRB2, TPM4, CLEC4M, ELAVL1, GPR55, MAPKAPK2, PINK1,
ABCC5, GCH1, TNFAIP8, HOXD10, ADM2, IFNB1, TOX, MIR10B, CARD16, SLC37A4, S100A10, MCL1, HABP2, CTNND1, ST3GAL1, STXBP3, FABP5, SPTAN1, ELL, CPD, CNMD, FGF16, EGLN3, TEAD4, ROBO4,
NQO1, IARS1, FECH, SLC27A1, MAP2K5, EGFL6, HSP90AA1, ARL6IP5, IDO1, VEGFD, DHH, OR10T2, HTR2A, CD47, TXNL1, CLDN16, PTPRB, SERPINA3, MIR210, SLC25A20, KCNN3, PDE3B, GREM1, CNOT7, CXCL2,
IL18, ERVW-1, EMP2, ABCC6, VAV2, ITM2A, WNT3, MAP3K11, NFKBIB, GRK3, ZYX, UGCG, ARHGEF1, RHOA, RNF19B, AJUBA, H1-1, FUT1, HPSE, ADCY10, ANTXR1, RSU1, NOX5, EFNA4, EGLN1,
ADAMTS8, CRTAM, RAB40AL, NPTXR, BHLHE22, MIR148B, HECA, SMO, IKBKB, INTU, MAP6, EDN3, STX3, CYP2U1, PLD1, TNS1, BIRC3, IHH, DCTN2, RPL4, MAP2K6, NR1I2, PCSK1, RAB35, UBR1,
DSTN, ENTPD2, DICER1, SPHK2, NAB2, FGF13, RNASE2, EDN2, THBS3, RCN1, MARCKS, CNOT1, STX4, CDH13, HOXD8, RBMS1, GLI1, NPS, SLC7A11, HOXD1, TNFRSF12A, FADD, NRCAM, SMARCE1, SCNN1A,
GSX1, NR3C2, NMBR, C1R, TRPS1, DUSP6, HDGF, CTSV, PROCR, RDX, SEMA7A, SIRT4, GHRHR, P2RY6, TACC3, SGPL1, SERPINA10, BECN1, GAS6, PRRX1, ELMO1, SUB1, C1S, ADO, PNPLA2,
FHL1, P2RY10, BCAM, RARS1, PLA2G4A, RETNLB, SOD3, HSPA5, TXNRD1, CBL, RAB1A, DDAH1, ARRB2, MAP3K5, PRTN3, LY9, DNM1, PPP1R14A, ABL2, NAMPT, RDH11, IKBKG, ARHGEF12, CYP2C8, NRN1,
CAPN2, RBP3, PROS1, LDHA, IFIT1, ARHGAP35, IL18BP, PDE4B, MEIS2, SEMA6C, MMP7, BPI, PTCH1, HOXD3, HOXD4, HLX, FOXC2, CCR2, NME1-NME2, DUSP5, LTBP3, CTAG2, CSN2, PTGIR, STAT5B,
RAMP3, STIM1, LTBP2, SRSF2, FBLN2, ULBP3, CDK4, TWIST1, CAST, MAPK11, DHFR, ENO3, MMP26, CSN3, JUNB, CDKN2A, HLA-E, ARRB1, IL31, HDC, PDE5A, EFEMP1, TNFAIP3, SLC1A1, ENO1,
NEDD4L, KRT19, IGF1R, ADORA2A, GPR135, AVPR2, DBN1, TLX1, IRF7, SLC7A5, PTGDR2, INHA, ICAM3, RBL2, CCL22, PTPRJ, S100A4, LARS1, GPC1, NOVA2, PCSK6, MAPT, ATF4, CXCL13, RGS5,
CLCN3, NME2, CTSS, LAMB2
